Organism: Homo sapiens
Source: Enrichr library Jensen DISEASES
Set type: genes associated with a disease
Resource: http://diseases.jensenlab.org/

Genes (11):
- BAALC (BAALC binder of MAP3K1 and KLF4)
- CDX4 (caudal type homeobox 4)
- DDX10 (DEAD-box helicase 10)
- ERF (ETS2 repressor factor)
- HSA-MIR-3151-5P
- MLF1 (myeloid leukemia factor 1)
- NSD1 (nuclear receptor binding SET domain protein 1)
- PHF23 (PHD finger protein 23)
- PHF6 (PHD finger protein 6)
- PRAM1 (PML-RARA regulated adaptor molecule 1)
- USP42 (ubiquitin specific peptidase 42)

Gene set: Acute myeloid leukemia
